# collagen-activated tyrosine kinase receptor signaling pathway

Organism: Canis lupus familiaris
Source: Gene Ontology annotations
Aspect: biological process
Evidence codes: IBA biological aspect of ancestor; IEA electronic annotation

The series of molecular signals initiated by collagen binding to its receptor on the surface of a target cell where the receptor possesses tyrosine kinase activity, and ending with the regulation of a downstream cellular process, e.g. transcription.

Genes annotated directly (5):
- DDR1 (discoidin domain receptor tyrosine kinase 1): involved in, IEA
- DDR2 (discoidin domain receptor tyrosine kinase 2): involved in, IEA
- GP6 (glycoprotein VI platelet): involved in, IBA
- COL4A2 (collagen type IV alpha 2 chain): involved in, IBA; IEA
- UBASH3B (ubiquitin associated and SH3 domain containing B): involved in, IBA; IEA

Identifier: GO:0038063
Synonyms: collagen-activated RTK signaling pathway; collagen-activated tyrosine kinase receptor signalling pathway
Parent terms: is a cell surface receptor protein tyrosine kinase signaling pathway; is a collagen-activated signaling pathway
